Disease: Spinal Curvatures
Species: Homo sapiens
Database: Rat Genome Database disease ontology annotations
Description: Deformities of the SPINE characterized by abnormal bending or flexure in the vertebral column. They may be bending forward (KYPHOSIS), backward (LORDOSIS), or sideway (SCOLIOSIS).
Identifier: DOID:9002608
Synonyms: Spinal Curvature
Parent terms: is a spinal disease; is a bone structure disease
Child terms with annotated genes: scoliosis (308); kyphosis (82); Camptocormia (3); Lordosis (2)
Further genes annotated only to more specific terms: 337
Evidence codes: EXP inferred from experiment

Genes annotated directly (1):
- IFT122 (intraflagellar transport 122): EXP from CTD PMID:20493458
